# ovary

Organism: Rattus norvegicus
Source: TISSUES (Jensen lab), knowledge channel; confidence from 1 to 5
Aspect: BrendaTissueOBO

One of the typically paired essential female reproductive organs that produce eggs and in vertebrates female sex hormones.

Genes annotated directly: confidence 4, UniProtKB-RC (240):
Abhd1, Actg2, Acvr2a, Akr1b7, Akr1c3, Akr1e2, Alb, Aldh1l1, Alkal2, Alox5ap, Amn1, Apobec1, Apoe, Appbp2, Arf5, Arf6, Arl14ep, Arl3, Atad1, Atp6v0d2, Bad, Baiap2l1, Bcl2l11, Bri3, C1qc,
C5h1orf174, Calhm5, Calml3, Casp1, Casp2, Casp3, Cbr3, Cbr4, Cc2d1b, Ccdc32, Ccnq, Cd320, Cdc26, Cenpl, Cfap298, Cfl1, Chmp5, Chst1, Cib1, Clba1, Clec11a, Cox5b, Coxfa4l3, Cpsf4, Cst3,
Ctdnep1, Ctps2, Cuzd1, Cycs, Cycs-ps9, Cyp11a1, Cyp19a1, Dbi, Ddah2, Dhrs7b, Dnajc25, Drc12, Eef1a1, Eif2s3, Eif3g, Elp2, Emc8, Emc9, Enpp5, ENSRNOP00000041638, Erp29, Esd, Fam110b, Fam98a, Fdx1,
Fdxr, Fkbpl, Fst, Ftl1, Gadd45gip1, Gja4, Glrx3, Gnrhr, Gstt1, Gtf2b, Hadha, Hibadh, Hpgds, Hsd17b1, Hsd3b2, Id2, Idh1, Ift22, Igfbp2, Igfbp5, Inhbb, Isoc2b, Itgb3bp, Kcne2, Kcne3,
Klrd1, Lamtor3, Laptm4b, Lcn2, Lgr4, LOC100360087, LOC100910370, Lonp2, Lrrc59, Lurap1l, Lysmd1, Mad2l2, Mageh1, Map1lc3a, Metrnl, Mettl23, Mmp23, Mospd1, Mospd1l1, Mpst, Mrpl41, Mrpl46, Mrs2, Msantd4, Myc,
Nacc2, Ndufaf5, Nifk, Nip7, Nol12, Ntaq1, Ntmt1, Pabpn1l, Pdgfrl, Pgam5, Pgk1, Phax, Phyh, Pigy, Plbd2, Plet1, Polr2e, Ppia, Ppial4d, Ppil3, Prr13, Prr3, Ptgr1, Ptma, Ptmal5,
Qrsl1, Rab34, Rab3gap2, Rabac1, Rabggta, Rcor2, Rcor2l1, Rexo2, Rgs3, Rheb, Rnaseh2a, Rpf1, Rpl18, Rpl29, Rpl32, Rpl8, Rpl8-ps7, Rpl9, Rpl9-ps30, Rpl9-ps31, Rpp25, Rps19, Rps4x, Rps4x-2, Rps8,
Rrp15, Rtel1, Ruvbl1, Sar1b, Sbds, Sec13, Senp8, Sft2d1, Sgta, Shfl, Sike1, Slc25a21, Slc30a7, Slc35b1, Snf8, Snrnp35, Snx1, Snx12, Sod1, Srd5a3, Srek1ip1, Srpx, Srsf9, Ssu72, Star,
Swi5, Taf11, Taf1d, Tagln2, Tceal1, Terf2ip, Tex261, Thap1, Thg1l, Timp2, Tmem120a, Tmem123, Tmem126a, Tmem192, Tmem218, Tmem254, Tmem97, Tpst2, Tpt1, Trappc3, Trpv2, Trub2, Tspan31, Uba5, Ube2f,
Ube2i, Ube2v2, Ublcp1, Ubxn4, Ufc1, Upk1b, Uqcrfs1, Uxt, Vdac1, Wbp4, Wdr6, Wee1, Wrnip1, Zfp414, Zfp574

Further genes annotated to more specific terms (3):
- Prkar2b (protein kinase cAMP-dependent type II regulatory subunit beta)
- Tox2 (TOX high mobility group box family member 2)
- Usf2 (upstream transcription factor 2, c-fos interacting)

Identifier: BTO:0000975
Parent terms: is a female reproductive gland; is a internal female genital organ
Child terms with annotated genes: ovarian follicle (3)
